lin-35 (Retinoblastoma-like protein homolog lin-35) (part 3 of 3)
Caenorhabditis elegans, GTRD 18.06

Method: at least one ChIP-seq meta-cluster of the factor in the promoter, -1000 to +100 bp from the transcription start site

Bound genes, continued:
R11B5.t1, R11B5.t2, R11E3.1, R11F4.1, R11H6.2, R11H6.5, R12B2.6, R12B2.7, R12C12.13, R12C12.5, R12C12.6, R12C12.7, R12C12.8, R12E2.13, R12E2.17, R12E2.18, R13A5.16, R13A5.7, R13D11.4, R13G10.5, R13H4.11, R144.11, R144.16, R148.3, R151.1,
R151.11, R151.12, R160.11, R166.2, R186.3, R186.8, R31.7, R53.11, R53.4, R53.9, R74.11, R74.7, R74.8, rab-1, rab-11.1, rab-14, rab-18, rab-19, rab-3, rab-39, rab-5, rab-7, rab-8, rabn-5, rabr-1,
rack-1, rad-23, rad-50, rad-51, rad-54.L, rad-54.L2, rad-8, rae-1, ragc-1, ral-1, ran-1, ran-3, ran-4, ran-5, ras-2, rbbp-5, rbc-1, rbc-2, rbd-1, rbf-1, rbg-1, rbg-2, rbg-3, rbm-12, rbm-25,
rbm-26, rbm-28, rbm-3.1, rbm-3.2, rbm-39, rbm-42, rbm-5, rbm-7, rbmx-2, rbpl-1, rbr-2, rbx-1, rbx-2, rcat-1, rcor-1, rcq-5, rde-10, rde-12, rde-2, rde-3, rde-4, rde-8, rec-1, rec-8, reps-1,
rer-1, ret-1, rfc-1, rfc-2, rfc-4, rfgp-1, rfgp-2, rfip-2, rfl-1, rfp-1, rft-1, rft-2, rga-1, rga-2, rga-3, rga-4, rga-8, rgef-1, rgr-1, rgs-1, rgs-5, rha-1, rha-2, rheb-1, rhgf-3,
rhy-1, rib-2, ribo-1, ric-19, ric-3, ric-8, rict-1, rif-1.1, rike-1, ril-1, ril-2, riok-1, riok-2, rmd-1, rme-1, rme-2, rme-4, rme-6, rme-8, rmh-1, rmh-2, rml-1, rncs-1, rnf-1, rnf-121,
rnh-1.0, rnh-2, rnp-2, rnp-5, rnp-6, rnp-8, rnr-1, rnr-2, rocf-1, rod-1, rol-3, rom-4, rom-5, romo-1, rop-1, row-1, rpa-1, rpa-2, rpac-19, rpb-10, rpb-11, rpb-12, rpb-2, rpb-3, rpb-4,
rpb-5, rpb-6, rpb-7, rpb-8, rpc-1, rpi-2, rpia-1, rpl-10a, rpl-10L, rpl-11.1, rpl-11.2, rpl-12, rpl-13, rpl-14, rpl-15, rpl-17, rpl-18, rpl-18A, rpl-19, rpl-21, rpl-22, rpl-23, rpl-23A.2, rpl-24, rpl-26,
rpl-27, rpl-27A, rpl-28, rpl-29, rpl-3, rpl-30, rpl-31, rpl-32, rpl-34, rpl-35, rpl-35A, rpl-36, rpl-36A, rpl-37.1, rpl-37A, rpl-38, rpl-39, rpl-4, rpl-41.1, rpl-41.2, rpl-5, rpl-6, rpl-7, rpl-7A, rpl-8,
rpl-9, rplp-0, rplp-2.1, rplp-2.2, rpn-1, rpn-11, rpn-12, rpn-13, rpn-2, rpn-3, rpn-5, rpn-6.1, rpn-6.2, rpn-7, rpn-8, rpn-9, rpoa-1, rpoa-12, rpoa-2, rpr-1, rps-10, rps-11, rps-12, rps-13, rps-14,
rps-15, rps-15A, rps-17, rps-18, rps-19, rps-2, rps-20, rps-21, rps-23, rps-24, rps-25, rps-26, rps-27, rps-27A, rps-28, rps-29, rps-3, rps-3A, rps-4, rps-5, rps-6, rps-7, rps-8, rps-9, rpsa-1,
rpt-1, rpt-2, rpt-3, rpt-4, rpt-5, rpt-6, rrf-2, rrf-3, rrn-4.7, rrn-4.8, rrp-1, rrsr-1, rsa-1, rsa-2, rsd-3, rsf-1, rskd-1, rskn-1, rsks-1, rsl-24D1, rsp-1, rsp-2, rsp-3, rsp-5, rsp-6,
rsp-7, rsp-8, rsr-1, rsr-2, rsu-1, rtcb-1, rte-1, rte-2, rte-3, rte-4, rtfo-1, rtw-5, rtw-6, rund-1, ruvb-1, ruvb-2, sac-2, sacm-1L, saeg-1, saeg-2, sam-4, sams-3, san-1, sap-140, saps-1,
sar-1, sars-1, sars-2, sart-3, sas-4, sas-5, sas-6, sas-7, sax-1, sax-2, sbt-1, scav-1, scav-2, scav-3, scav-5, scav-6, scc-1, scc-2, scc-3, scd-1, scl-2, sco-1, scpl-3, scpr-1, scyl-1,
sdc-1, sdc-2, sdc-3, sde-2, sdha-1, sdhb-1, sdhd-1, sds-22, sdz-1, sdz-35, sec-12, sec-15, sec-16A.1, sec-16A.2, sec-22, sec-24.1, sec-3, sec-31, sec-5, sec-61.A, sec-61.B, sec-61.G, sec-62, seip-1, sek-3,
sel-1, sel-10, sel-12, sel-2, sel-5, sel-9, selt-1.1, sem-5, semo-1, sep-1, serp-1.1, serp-1.2, serr-1, set-1, set-16, set-17, set-2, set-21, set-25, set-26, set-3, set-4, set-9, sft-4, sftb-1,
sftb-2, sftb-6, sftd-3, sfxn-1.2, sfxn-1.5, sfxn-5, sgk-1, sgo-1, sgt-1, shc-1, shpk-1, sike-1, simr-1, sin-3, sip-1, sir-2.1, sir-2.2, ska-1, ska-3, skih-2, skn-1, skpt-1, skr-1, skr-11, skr-16,
skr-17, skr-3, slc-17.6, slc-25A32, slc-25A37, slc-25A42, slc-25A46, slc-30A5, slc-30A9, slc-36.1, slc-36.2, slc-36.3, slc-36.4, slc-46A, sld-2, slmp-1, slr-2, slrp-1, sls-1.9, sls-2.1, sls-2.13, sls-2.14, sls-2.15, sls-2.16, sls-2.17,
sls-2.18, sls-2.2, sls-2.4, sls-2.5, sls-2.6, sls-2.7, sls-2.8, sls-2.9, sluh-7, sly-1, sma-10, sma-2, sma-5, sma-6, sma-9, smap-1, smc-3, smc-4, smc-5, smc-6, smcr-8, smd-1, smg-1, smg-2, smg-8,
smgl-1, smgl-2, smk-1, smn-1, smo-1, smr-1, smrd-1, sms-3, smu-1, smu-2, smy-2, smy-3, smy-4, sna-1, sna-2, sna-3, snap-1, snb-1, snf-10, snf-6, snfc-5, snpc-1.1, snpc-1.2, snpc-3.4, snpc-4,
snpn-1, snr-1, snr-2, snr-3, snr-4, snr-5, snr-6, snr-7, snrp-3, snrp-40.1, snt-2, snt-3, snu-13, snu-23, snu-66, snx-1, snx-13, snx-3, snx-6, soc-2, soc-3, sod-1, sod-2, sod-4, sop-2,
sop-3, sor-3, sorf-1, spas-1, spat-1, spat-2, spat-3, spc-1, spcs-1, spcs-2, spd-1, spd-2, spd-5, spdl-1, spds-1, spe-17, spe-36, spe-39, spe-45, spe-46, spe-48, spe-6, spe-9, spg-7, spgt-1,
sph-1, spig-12, spig-16, spig-18, spin-4, spk-1, spl-1, spn-4, spo-11, spop-1, spot-1, spp-13, spp-14, spp-18, spp-26, spp-5, spp-8, spr-1, spr-2, spr-4, spsb-1, spt-16, spt-5, sptf-2, sptf-3,
sptl-2, sptl-3, sqd-1, sql-1, sqrd-1, sqv-1, sqv-3, sqv-4, sqv-6, sqv-8, srd-4, srd-44, srd-6, srdf-3, sre-18, sre-23, sre-48, srg-19, srg-36, srh-16, srh-17, srh-170, srh-2, srh-267, srh-269,
srh-8, srh-89, sri-38, sri-39, sri-5, srlf-36, srlf-7, srp-7, srpa-68, srpa-72, srpr-1.1, srpr-1.2, srpr-2.1, srpr-2.2, srr-10, srrt-1, srt-19, sru-26, sru-48, srv-4, srv-7, srw-54, srw-71, srw-78, srw-95,
srx-11, srx-89, srz-56, srz-62, srz-81, srz-97, ssb-1, ssl-1, ssup-72, sta-1, sta-2, stau-1, stc-1, sti-1, stip-1, stl-1, stn-1, stn-2, str-12, str-176, str-253, strm-1, stt-3, suca-1, sucg-1,
sucl-1, sucl-2, suco-1, suds-3, suf-1, sulp-8, sumv-1, suox-1, sup-1, sup-17, sup-21, sup-24, sup-28, sup-33, sup-35, sup-36, sup-39, sup-46, sup-5, sup-6, sup-7, supr-1, sur-2, sut-1, sut-2,
sut-6, swd-2.2, swp-1, sws-1, swsn-1, swsn-2.2, swsn-3, swsn-4, swsn-6, swsn-7, swsn-9, swt-1, swt-4, syd-2, syf-1, syf-2, syf-3, sym-3, sym-4, symk-1, syp-2, syp-3, syp-5, syp-6, sys-1,
syx-5, szy-20, T01B10.10, T01B4.4, T01B4.7, T01B4.8, T01B4.t1, T01B4.t4, T01B6.8, T01B6.9, T01B7.5, T01C1.9, T01C1.t1, T01C3.2, T01C3.3, T01C8.2, T01G1.t2, T01H3.3, T01H3.8, T02D1.8, T02E1.2, T02E1.9, T02G6.12, T02G6.t1, T03A1.5,
T03E6.13, T03E6.t1, T03F1.12, T03F7.14, T03F7.8, T03G6.5, T03G6.6, T03G6.t1, T04A11.5, T04A8.17, T04A8.8, T04B8.5, T04C10.7, T04C10.8, T04C12.11, T04C12.14, T04C12.15, T04C12.16, T04C12.18, T04C12.22, T04C12.24, T04C12.27, T04C12.29, T04C12.31, T04C12.32,
T04C12.7, T04D3.10, T04D3.5, T04D3.t1, T04D3.t2, T04D3.t3, T04D3.t4, T04F8.15, T04F8.2, T04F8.7, T04F8.t1, T05A12.3, T05A12.4, T05A12.7, T05A6.10, T05A6.15, T05A8.9, T05C3.6, T05D4.2, T05E7.1, T05H10.1, T06C12.12, T06C12.16, T06D8.11, T06D8.12,
T06D8.13, T06D8.17, T06D8.9, T06E4.16, T06E6.1, T06E8.2, T06E8.3, T06E8.4, T06E8.6, T06G6.13, T06G6.15, T06H11.17, T06H11.18, T06H11.t2, T07A9.12, T07A9.14, T07A9.15, T07D3.12, T07D4.5, T07E3.3, T07E3.4, T07F10.3, T07F12.1, T07F8.4, T07H6.t1,
T07H6.t2, T08A9.15, T08A9.t1, T08B2.13, T08B2.4, T08B2.t1, T08B6.64, T08G5.11, T08G5.18, T08G5.3, T09A5.15, T09A5.17, T09A5.18, T09A5.20, T09B4.8, T09B4.t1, T09B4.t2, T09B9.4, T09F3.2, T09F3.4, T09F3.6, T09F5.t1, T10B10.11, T10B10.14, T10B10.4,
T10B10.t1, T10B10.t2, T10B11.6, T10B5.12, T10B5.13, T10B5.3, T10B5.4, T10B9.11, T10B9.12, T10C6.15, T10D4.6, T10E9.2, T10E9.8, T10H4.16, T11F1.10, T11F9.13, T11G6.2, T11G6.5, T12B5.16, T12B5.9, T12E12.44, T12G3.11, T13C5.6, T13F2.6, T13H2.6,
T13H2.8, T13H2.9, T14B1.1, T14B4.3, T14B4.t1, T14F9.13, T14F9.16, T14F9.19, T14F9.2, T14F9.20, T14F9.t1, T14G11.1, T14G8.3, T15B12.t1, T15B7.15, T16D1.t1, T16G1.18, T16G1.6, T16G1.7, T16G1.9, T18D3.1, T18D3.9, T18D3.t1, T18H9.9, T19A5.13,
T19A5.8, T19A6.1, T19B4.5, T19B4.8, T19C3.11, T19C3.4, T19C4.17, T19C4.19, T19C4.t1, T19D7.11, T19D7.6, T19E7.22, T19E7.25, T19E7.26, T19E7.29, T19F4.4, T19F4.6, T19H12.2, T19H5.4, T20B12.12, T20B12.3, T20B3.1, T20D4.13, T20F10.2, T20F7.1,
T20G5.16, T21B10.3, T21B10.4, T21B4.18, T21B4.t1, T21C12.11, T21E3.2, T21G5.10, T21G5.7, T21H8.7, T21H8.8, T21H8.t1, T22A3.11, T22A3.t1, T22B7.14, T22B7.7, T22C1.1, T22C1.11, T22C1.12, T22C1.17, T22C1.5, T22C8.3, T22C8.6, T22D1.19, T22F3.10,
T22F3.2, T22G5.3, T23B3.1, T23E1.7, T23F1.8, T23F1.9, T23F1.t1, T23F1.t2, T23F11.10, T23F11.9, T23F2.10, T23F2.11, T23F6.3, T23G11.11, T23G11.12, T23H2.3, T23H4.t1, T24A11.7, T24A11.8, T24B8.10, T24B8.12, T24B8.21, T24B8.22, T24B8.3, T24B8.4,
T24B8.7, T24C4.5, T24D1.2, T24D1.6, T24D5.3, T24E12.13, T24G10.2, T24H10.1, T24H10.11, T24H10.4, T24H7.6, T25B2.2, T25B6.10, T25B6.t2, T25B9.8, T25C12.7, T25C12.8, T25E4.3, T25E4.t1, T25G3.1, T25G3.3, T26A8.4, T26A8.6, T26C11.10, T26C11.4,
T26C11.9, T26C11.t1, T26E3.4, T26G10.1, T26H10.5, T26H2.15, T27A1.1, T27A3.12, T27A3.9, T27A8.8, T27D1.4, T27D12.10, T27D12.8, T27E7.10, T27E9.2, T27F6.6, T27F7.8, T28B11.1, T28B11.12, T28B11.13, T28B11.14, T28B11.17, T28B11.18, T28B11.20, T28B11.22,
T28B11.5, T28B4.14, T28B4.t1, T28B8.1, T28B8.11, T28C12.10, T28C12.t1, T28C6.7, T28C6.8, T28D6.10, T28D6.11, T28D6.13, T28D6.15, T28D6.5, T28D6.6, T28D6.t1, T28D6.t2, T28D9.1, T28D9.11, T28D9.13, T28F2.1, T28F2.2, T28F2.t1, T28F3.5, T28F4.1,
T28F4.4, T28F4.7, T28H10.2, taap-1, tac-1, taf-10, taf-11.1, taf-11.3, taf-12, taf-3, taf-4, taf-6.1, taf-6.2, taf-8, tag-123, tag-124, tag-131, tag-196, tag-266, tag-267, tag-280, tag-281, tag-294, tag-296, tag-30,
tag-322, tag-325, tag-335, tag-340, tag-342, tag-343, tag-353, tag-51, tag-52, tag-65, tag-72, tag-77, tag-96, tam-1, tank-1, tap-1, tars-1, tasp-1, tat-3, tat-4, tatn-1, tax-6, tba-1, tba-2, tbb-1,
tbb-2, tbc-1, tbc-11, tbc-14, tbc-20, tbc-3, tbc-9, tbcb-1, tbcd-1, tbck-1, tbg-1, tcab-1, tcer-1, tctn-1, tdo-2, tdp-1, tdpt-1, tebp-2, teg-1, teg-4, tent-5, tex-2, tfg-1, tftc-1, tgn-38,
tgs-1, thoc-3, thoc-5, thoc-7, thum-1, tiar-1, tiar-2, tif-1A, tig-2, tim-1, timm-17B.1, timm-23, tin-13, tin-9.1, tin-9.2, tipn-1, tir-1, tkt-1, tlf-1, tlp-1, tmbi-4, tmed-1, tmed-10, tmed-3, tmed-4,
tmem-107, tmem-131, tmem-184, tns-1, tnt-2, toc-1, toca-1, toe-1, toe-2, tofu-1, tofu-5, tofu-6, tofu-7, tol-1, tom-1, tomm-20, tomm-40, tomm-7, tomm-70, top-2, tos-1, tost-1, tpa-1, tpan-1, tpp-2,
tra-4, trap-1, trap-2, trap-3, trap-4, trcs-1, tre-1, tres-1, tric-1B.2, trm-1, trm-2A, trm-61A, trmt-10A, trpl-2, trpl-5, trpp-10, trpp-9, trr-1, trxr-1, try-3, try-5, tsen-34, tsfm-1, tsn-1, tsp-21,
tsp-9, tspo-1, tsr-2, ttb-1, ttc-36, ttc-37, ttc-4, ttc-5, ttc-7, ttll-4, ttr-37, ttr-41, ttr-45, ttr-59, tts-1, tts-2, ttx-7, tub-2, tufm-1, tufm-2, tut-2, twf-2, twk-10, twk-13, twk-2,
twk-33, twk-5, txbp-3, txdc-15, txdc-9, txt-14, txt-18, txt-19, txt-5, tyms-1, tyr-3, uaf-2, uba-1, uba-2, uba-5, ubc-12, ubc-18, ubc-19, ubc-20, ubc-21, ubc-22, ubc-25, ubc-3, ubc-6, ubc-7,
ubc-9, ubh-4, ubl-5, ubq-1, ubq-2, ubql-1, ubr-4, ubr-5, ubxn-1, ubxn-2, ubxn-3, ubxn-6, ucr-1, ucr-2.1, ucr-2.2, ucr-2.3, uev-1, ufbp-1, ufc-1, ufd-1, ufd-2, ufd-3, ufm-1, uggt-1, uggt-2,
ugt-12, ugt-13, ugt-18, ugt-19, ugt-20, ugt-22, ugt-33, ugt-46, ugt-49, ugt-5, ugt-50, ugt-58, ugt-63, ugt-64, ulp-2, ulp-5, umps-1, unc-103, unc-108, unc-11, unc-112, unc-115, unc-116, unc-14, unc-16,
unc-18, unc-23, unc-24, unc-26, unc-33, unc-36, unc-37, unc-40, unc-43, unc-45, unc-49, unc-50, unc-51, unc-59, unc-60, unc-61, unc-69, unc-70, unc-73, unc-76, unc-80, unc-85, unc-94, uncp-18, ung-1,
unk-1, upp-1, uri-1, urm-1, use-1, usip-1, uso-1, usp-14, usp-3, usp-33, usp-39, usp-4, usp-46, usp-48, usp-5, usp-50, usp28, utp-20, uvs-1, vab-1, vab-10, vab-19, vamp-7, vang-1, vars-1,
vbh-1, VC5.2, vdac-1, VF15C11L.1, VF23B12L.1, vha-1, vha-10, vha-12, vha-13, vha-14, vha-15, vha-16, vha-17, vha-18, vha-19, vha-8, vha-9, vhp-1, vig-1, viln-1, vkmt-1, vnut-1, vpr-1, vps-13D, vps-15,
vps-2, vps-20, vps-24, vps-25, vps-26, vps-28, vps-32.1, vps-33.1, vps-33.2, vps-35, vps-36, vps-37, vps-39, vps-4, vps-45, vps-50, vps-51, vps-52, vps-60, vps-72, vrk-1, vrp-1, vtip-1, VW02B12L.2, VW02B12L.t1,
vwa-8, VY10G11R.1, W01A11.7, W01A8.2, W01A8.8, W01C8.13, W01C8.5, W01C9.6, W01D2.3, W01D2.7, W01D2.8, W01D2.9, W01F3.2, W01G7.4, W01G7.6, W01H2.11, W02A2.9, W02B3.3, W02B3.8, W02C12.4, W02D3.4, W02D7.8, W02D9.2, W02F12.1, W02F12.4,
W02G9.7, W02G9.t1, W02G9.t2, W02H3.t1, W02H5.11, W02H5.17, W02H5.18, W02H5.2, W03A5.2, W03B1.9, W03C9.11, W03C9.2, W03C9.5, W03C9.9, W03C9.t1, W03F8.4, W03F9.1, W03F9.2, W03F9.9, W03G11.t1, W03H9.2, W04A8.1, W04A8.2, W04A8.6, W04B5.3,
W04B5.5, W04C9.2, W04C9.4, W04C9.6, W04D2.14, W04D2.4, W04D2.7, W04G3.5, W04H10.1, W04H10.6, W05B2.8, W05B5.1, W05F2.3, W05F2.6, W05H12.1, W05H12.4, W05H7.1, W05H9.3, W05H9.4, W06A11.4, W06A7.8, W06B11.7, W06B4.1, W06D4.3, W06D4.9,
W06D4.t1, W06H8.12, W06H8.15, W06H8.16, W06H8.17, W06H8.5, W06H8.6, W07E11.1, W07E11.7, W07E6.5, W07G4.10, W07G4.t1, W08A12.2, W08E12.7, W08E3.4, W08F4.3, W08G11.6, W09B6.4, W09C2.10, W09C5.1, W09D6.t1, W09D6.t2, W09G10.t1, W09G10.t2, W09G10.t3,
W09G3.8, W09H1.7, W10C8.14, W10C8.8, W10G11.23, W10G11.t1, W10G11.t2, wac-1.1, wago-4, wah-1, wapl-1, WBGene00007069, WBGene00013099, WBGene00014459, WBGene00014460, WBGene00014461, WBGene00014462, WBGene00014463, WBGene00014465, WBGene00016041, WBGene00016275, WBGene00017915, WBGene00017953, WBGene00021803, WBGene00022116,
WBGene00195249, wbp-11, wbp-4, wdfy-2, wdfy-3, wdr-20, wdr-46, wdr-48, wdr-5.1, wdr-5.2, wdr-5.3, wdr-60, wdr-62, wee-1.3, wht-3, wip-1, wrb-1, wrm-1, wrt-3, wshc-2, wshc-4, wts-1, wve-1, wwp-1, xbp-1,
xbx-6, xbx-9, xnd-1, xnp-1, xol-1, xpa-1, xpb-1, xpo-1, xpo-2, xpo-3, xpo-7, xrep-4, xrn-2, Y102A11A.3, Y104H12A.t1, Y104H12D.2, Y105C5A.1268, Y105C5A.1272, Y105C5A.13, Y105C5B.1415, Y105C5B.19, Y105C5B.5, Y105C5B.9, Y105C5B.t1, Y105C5B.t4,
Y105E8A.2, Y105E8A.20, Y105E8B.15, Y105E8B.7, Y106G6A.9, Y106G6D.5, Y106G6E.7, Y106G6H.16, Y110A2AL.17, Y110A2AL.18, Y110A2AL.t1, Y110A2AL.t2, Y110A2AR.1, Y110A7A.23, Y110A7A.24, Y111B2A.12, Y111B2A.25, Y111B2A.33, Y111B2A.34, Y113G7B.26, Y116A8C.29, Y116A8C.30, Y116A8C.50, Y116A8C.9, Y116F11A.8,
Y116F11A.9, Y116F11A.t1, Y119C1A.1, Y119C1B.10, Y119D3B.12, Y11D7A.10, Y14H12A.3, Y14H12B.1, Y14H12B.2, Y15E3A.13, Y15E3A.8, Y17D7B.10, Y17D7B.7, Y17D7C.3, Y17D7C.9, Y17G7A.4, Y17G7B.12, Y17G7B.18, Y17G7B.24, Y17G7B.25, Y17G9B.2, Y17G9B.5, Y18D10A.3, Y18D10A.4, Y18H1A.t1,
Y22D7AL.10, Y22D7AL.17, Y22D7AL.4, Y22D7AL.6, Y22D7AL.t3, Y22D7AR.2, Y23H5A.9, Y23H5B.10, Y23H5B.7, Y24D9A.10, Y24D9A.6, Y24D9A.7, Y24D9A.9, Y24F12A.1, Y25C1A.8, Y25C1A.t1, Y25C1A.t2, Y32B12B.2, Y32B12C.5, Y32G9A.13, Y32G9A.2, Y32H12A.8, Y34B4A.15, Y34B4A.2, Y34B4A.7,
Y34D9A.3, Y34D9A.8, Y37A1B.330, Y37A1B.331, Y37A1B.332, Y37A1B.333, Y37A1B.334, Y37A1B.335, Y37A1B.336, Y37A1B.337, Y37A1B.t1, Y37B11A.3, Y37B11A.5, Y37D8A.4, Y37E11AL.3, Y37E11AM.2, Y37E11B.5, Y37E11B.6, Y37E11C.3, Y37E3.20, Y37E3.21, Y37E3.22, Y37E3.27, Y37E3.29, Y37F4.11,
Y37F4.7, Y37H2A.16, Y38A10A.10, Y38A10A.7, Y38A10A.8, Y38C1AA.1, Y38C1BA.1, Y38E10A.22, Y38E10A.24, Y38E10A.30, Y38E10A.31, Y38E10A.33, Y38E10A.t1, Y38F2AL.12, Y38F2AL.8, Y38F2AR.12, Y38F2AR.14, Y38F2AR.16, Y38F2AR.17, Y38H6C.16, Y38H8A.10, Y39A1A.21, Y39A1A.22, Y39A1A.28, Y39A1A.29,
Y39A1A.t1, Y39A3CL.3, Y39A3CL.4, Y39A3CL.7, Y39B6A.13, Y39B6A.3, Y39B6A.34, Y39B6A.37, Y39B6A.43, Y39B6A.5, Y39B6A.70, Y39B6A.74, Y39B6A.81, Y39B6A.t10, Y39B6A.t9, Y39E4B.10, Y39E4B.5, Y39E4B.6, Y39G10AR.11, Y39G10AR.24, Y39G10AR.26, Y39G10AR.9, Y39G8B.1, Y39G8B.12, Y39G8B.2,
Y40A1A.2, Y40B1B.7, Y40C5A.16, Y40C5A.17, Y40C5A.20, Y40C7B.4, Y41C4A.11, Y41C4A.17, Y41C4A.23, Y41C4A.24, Y41C4A.30, Y41C4A.32, Y41C4A.9, Y41D4A.4, Y41D4A.6, Y41D4B.35, Y41D4B.4, Y41E3.1, Y41E3.20, Y41E3.459, Y41E3.7, Y41E3.8, Y42A5A.12, Y42H9AR.1, Y42H9AR.4,
Y43B11AR.3, Y43C5A.2, Y43C5A.3, Y43D4A.5, Y43D4A.t1, Y43D4A.t2, Y43E12A.4, Y43E12A.6, Y43F4A.5, Y43F4A.t1, Y43F4B.10, Y43F8B.12, Y43F8B.2, Y43F8B.23, Y43F8C.13, Y43F8C.22, Y43F8C.3, Y43F8C.7, Y43F8C.t6, Y44A6C.1, Y44A6C.4, Y45F10A.7, Y45F10D.7, Y45G12B.2, Y45G5AM.4,
Y45G5AM.7, Y46E12BL.2, Y46E12BL.9, Y46G5A.18, Y46G5A.40, Y46H3A.5, Y46H3D.9, Y47D3A.1, Y47D3A.14, Y47D3A.32, Y47G6A.14, Y47G6A.22, Y47G6A.25, Y47G6A.3, Y47G6A.34, Y47G6A.5, Y47G7B.2, Y47H9C.14, Y47H9C.8, Y48A6B.3, Y48A6C.4, Y48B6A.18, Y48B6A.21, Y48B6A.23, Y48C3A.20,
Y48C3A.25, Y48G10A.2, Y48G1A.1, Y48G1C.12, Y48G1C.8, Y48G8AL.13, Y48G8AL.17, Y48G8AL.18, Y48G8AL.19, Y48G8AL.7, Y48G9A.7, Y49E10.16, Y49E10.21, Y49E10.32, Y49E10.34, Y49E10.36, Y49E10.t1, Y49F6B.2, Y49F6B.8, Y49G5B.2, Y49G5B.5, Y4C6B.1, Y4C6B.3, Y4C6B.7, Y4C6B.t1,
Y4C6B.t2, Y50C1A.2, Y50D4A.1, Y50D4A.4, Y50D4A.5, Y50D4C.10, Y50D4C.5, Y50D4C.9, Y50D7A.8, Y50E8A.20, Y51A2D.13, Y51A2D.28, Y51F10.7, Y51H4A.25, Y51H4A.939, Y51H4A.t3, Y51H4A.t4, Y51H4A.t5, Y51H7BM.2, Y51H7BR.9, Y51H7BR.t1, Y51H7C.3, Y51H7C.7, Y52B11A.10, Y52B11A.19,
Y52B11A.3, Y53C10A.17, Y53C10A.18, Y53C10A.6, Y53C12A.11, Y53C12A.12, Y53C12A.3, Y53C12A.t1, Y53C12B.1, Y53C12B.7, Y53F4B.11, Y53F4B.19, Y53F4B.39, Y53F4B.45, Y53F4B.47, Y53F4B.48, Y53F4B.54, Y53F4B.9, Y53G8AL.3, Y53G8AM.8, Y53G8AR.6, Y53G8AR.8, Y53G8B.2, Y53G8B.t4, Y53G8B.t5,
Y54E10A.10, Y54E10A.11, Y54E10BR.2, Y54E2A.4, Y54E5A.5, Y54E5A.8, Y54E5B.2, Y54F10AL.1, Y54F10BM.13, Y54F10BM.9, Y54G11A.17, Y54G11A.2, Y54G11A.4, Y54G11A.7, Y54G2A.12, Y54G2A.26, Y54G2A.28, Y54G2A.40, Y54G2A.44, Y54G2A.45, Y54G2A.52, Y54G2A.58, Y54G2A.65, Y54G2A.70, Y54G2A.t2,
Y54G2A.t3, Y54G2A.t5, Y54G9A.17, Y54G9A.5, Y54G9A.7, Y55B1AR.2, Y55B1BL.1, Y55D9A.2, Y55F3AM.13, Y55F3AM.9, Y55F3AR.2, Y55F3BL.6, Y55F3BR.1, Y55F3BR.11, Y55F3BR.15, Y55F3BR.17, Y55F3BR.19, Y55F3BR.6, Y55F3BR.9, Y55F3BR.t1, Y56A3A.31, Y56A3A.33, Y56A3A.6, Y56A3A.7, Y57A10A.13,
Y57A10A.14, Y57A10A.29, Y57A10A.38, Y57E12AL.1, Y57E12AL.6, Y57G11B.4, Y57G11B.t1, Y57G11C.1135, Y57G11C.1136, Y57G11C.1141, Y57G11C.1145, Y57G11C.1146, Y57G11C.22, Y57G11C.3, Y57G11C.33, Y57G11C.36, Y57G11C.38, Y57G11C.5, Y57G11C.t1, Y58A7A.3, Y59A8B.12, Y59A8B.37, Y59C2A.2, Y59C2A.3, Y59E1B.5,
Y59E1B.t2, Y59E9AL.36, Y59H11AR.4, Y59H11AR.6, Y60A3A.24, Y60A3A.8, Y61A9LA.10, Y61A9LA.3, Y62E10A.13, Y62E10A.20, Y62E10A.3, Y62F5A.12, Y62F5A.14, Y62F5A.15, Y62F5A.16, Y62H9A.15, Y64H9A.1, Y65A5A.1, Y65A5A.26, Y65A5A.t2, Y65A5A.t3, Y65A5A.t4, Y65B4A.2, Y65B4A.8, Y65B4BL.7,
Y65B4BR.10, Y66A7AL.2, Y66A7AL.3, Y66D12A.10, Y66D12A.21, Y66D12A.24, Y66D12A.28, Y66D12A.29, Y66D12A.7, Y66D12A.t1, Y67A10A.14, Y67D2.2, Y67D2.5, Y67D8A.6, Y67D8A.7, Y67D8C.16, Y67D8C.23, Y67H2A.10, Y67H2A.2, Y69A2AR.1, Y69A2AR.18, Y69A2AR.28, Y69A2AR.37, Y69A2AR.39, Y69A2AR.41,
Y69A2AR.t2, Y69E1A.9, Y69H2.7, Y6B3B.14, Y6B3B.15, Y6D1A.1, Y6G8.2, Y6G8.9, Y71A12B.18, Y71A12B.30, Y71A12B.31, Y71D11A.7, Y71F9AL.1, Y71F9AL.12, Y71F9AL.19, Y71F9AL.21, Y71F9AL.8, Y71F9AL.9, Y71F9AM.7, Y71F9AR.9, Y71F9B.1, Y71F9B.13, Y71F9B.6, Y71G10AR.5, Y71G12A.4,
Y71G12B.13, Y71G12B.2, Y71G12B.30, Y71G12B.32, Y71G12B.35, Y71G12B.37, Y71G12B.44, Y71H2AM.20, Y71H2AM.3, Y71H2AM.6, Y71H2B.8, Y73B3A.23, Y73B3A.4, Y73B6BL.282, Y73B6BL.283, Y73B6BL.284, Y73B6BL.29, Y73B6BL.45, Y73B6BL.t1, Y73C8B.1, Y73C8B.2, Y73C8B.3, Y73C8B.5, Y73C8B.9, Y73C8C.10,
Y73E7A.1, Y73E7A.3, Y73E7A.6, Y73F8A.1159, Y73F8A.1160, Y73F8A.1162, Y73F8A.1164, Y73F8A.1165, Y73F8A.1171, Y73F8A.1173, Y73F8A.12, Y73F8A.13, Y73F8A.5, Y73F8A.t1, Y73F8A.t3, Y73F8A.t4, Y74C9A.6, Y75B12B.1, Y75B12B.11, Y75B12B.12, Y75B12B.16, Y75B8A.18, Y75B8A.19, Y75B8A.23, Y75B8A.28,
Y75B8A.31, Y75B8A.32, Y75B8A.34, Y75B8A.39, Y75B8A.41, Y75B8A.7, Y75D11A.3, Y76A2B.10, Y76A2B.8, Y76B12C.3, Y76B12C.4, Y76B12C.6, Y77E11A.18, Y77E11A.7, Y79H2A.13, Y7A9D.62, Y7A9D.63, Y7A9D.64, Y7A9D.65, Y7A9D.66, Y7A9D.t1, Y7A9D.t2, Y7A9D.t3, Y81G3A.1, Y82E9BR.19,
Y82E9BR.27, Y82E9BR.3, Y82E9BR.30, Y82E9BR.5, Y82E9BR.t1, Y87G2A.1, Y87G2A.16, Y87G2A.18, Y87G2A.2, Y92H12A.5, Y92H12A.8, Y92H12A.t1, Y92H12BM.1, Y92H12BR.2, Y92H12BR.3, Y92H12BR.7, Y94H6A.10, Y94H6A.3, Y94H6A.5, Y94H6A.t1, Y95B8A.6, Y95B8A.t1, Y97E10AL.4, Y97E10AR.1, Y97E10AR.6,
Y97E10C.1, Y97E10C.t1, yap-1, yars-2, yif-1, yju-2, ymel-1, zak-1, ZC13.1, ZC190.13, ZC204.13, ZC204.14, ZC21.10, ZC239.6, ZC262.2, ZC328.3, ZC328.5, ZC404.1, ZC404.17, ZC410.9, ZC412.12, ZC412.13, ZC412.15, ZC412.5, ZC412.t1,
ZC412.t2, ZC434.4, ZC443.3, ZC443.4, ZC443.8, ZC449.10, ZC449.t1, ZC455.t1, ZC47.8, ZC477.3, ZC506.1, ZC518.6, ZC581.14, ZC8.6, zen-4, zfp-1, zfp-2, zfp-3, zfr-1, zhit-1, zhp-2, zig-1, zig-7, zip-1, zip-2,
zip-4, zip-5, zip-9, zipt-1, zipt-11, zipt-2.3, zipt-2.4, zipt-7.2, zipt-9, ZK1010.10, ZK1067.10, ZK1067.3, ZK1067.t1, ZK1098.2, ZK1098.3, ZK1127.5, ZK1127.6, ZK1128.10, ZK1236.1, ZK1236.5, ZK1248.15, ZK1248.19, ZK1290.14, ZK1290.22, ZK1290.5,
ZK1307.1, ZK1307.8, ZK1320.9, ZK1321.4, ZK154.4, ZK154.5, ZK154.t5, ZK180.10, ZK185.3, ZK20.10, ZK20.8, ZK20.9, ZK228.3, ZK228.t1, ZK262.17, ZK262.t1, ZK265.10, ZK265.11, ZK285.2, ZK287.11, ZK287.12, ZK287.7, ZK40.4, ZK40.5, ZK40.7,
ZK418.5, ZK470.2, ZK484.10, ZK484.11, ZK484.6, ZK484.9, ZK507.t1, ZK512.15, ZK512.2, ZK512.4, ZK512.8, ZK524.4, ZK546.18, ZK546.2, ZK546.20, ZK563.8, ZK563.t1, ZK593.13, ZK593.14, ZK596.2, ZK6.8, ZK617.11, ZK617.8, ZK622.1, ZK622.4,
ZK622.6, ZK622.8, ZK622.t1, ZK632.10, ZK632.11, ZK632.16, ZK632.2, ZK632.9, ZK637.12, ZK637.14, ZK637.6, ZK643.2, ZK643.5, ZK643.9, ZK666.1, ZK666.2, ZK673.1, ZK678.11, ZK678.t1, ZK686.2, ZK688.10, ZK688.5, ZK688.7, ZK697.16, ZK742.3,
ZK783.8, ZK783.t1, ZK792.10, ZK795.2, ZK795.3, ZK816.3, ZK816.8, ZK816.9, ZK822.t1, ZK829.13, ZK829.7, ZK856.5, ZK858.6, ZK892.3, ZK892.6, ZK899.1, ZK899.10, ZK899.9, ZK899.t1, ZK909.3, ZK930.13, ZK945.12, ZK945.13, ZK970.10, ZK970.11,
ZK973.1, ZK973.11, ZK973.8, ZK994.11, ZK994.7, ZK994.9, ZK994.t2, ZK994.t3, zmp-3, znf-207, znf-598, znf-706, znfx-1, zoo-1, ztf-13, ztf-17, ztf-18, ztf-23, ztf-3, ztf-7, ztf-8, ztf-9, zwl-1, zyg-1, zyg-11,
zyg-8, zyg-9
